Organism: Homo sapiens
Source: Enrichr library Elsevier Pathway Collection
Set type: genes taking part in a curated pathway
Resource: http://www.transgene.ru/disease-pathways/

Genes (14):
- EYA1 (EYA transcriptional coactivator and phosphatase 1)
- PAX3 (paired box 3)
- SIX4 (SIX homeobox 4)
- FOXA2 (forkhead box A2)
- TBX1 (T-box transcription factor 1)
- GCM2 (GCM transcription factor 2)
- SMO (smoothened, frizzled class receptor)
- SIX1 (SIX homeobox 1)
- SHH (sonic hedgehog signaling molecule)
- SUFU (SUFU negative regulator of hedgehog signaling)
- PAX1 (paired box 1)
- GLI1 (GLI family zinc finger 1)
- HOXA3 (homeobox A3)
- PTCH1 (patched 1)

Gene list: Parathyroid Glands Development (Mouse Model)
